# HS698T LARGE INTESTINE

Organism: Homo sapiens
Source: Enrichr library Cancer Cell Line Encyclopedia
Set type: genes highly expressed in a cancer cell line relative to other lines
Resource: https://portals.broadinstitute.org/ccle/home

Genes (159):
ABCA6, ABCA8, ABCA9, ABI3BP, ACTG2, ADAM12, ADAM33, ADAMTS2, ADCY4, ADGRD1, ADGRF5, ADGRL4, ADH1B, ANGPTL1, ARHGAP20, ASPN, ATOSB, B3GALT2, BGN, BMP1, BMPER, BST1, C11orf87, C1R, CACNA2D1,
CACNB4, CALHM5, CBLN3, CCDC190, CCDC81, CCDC89, CCIN, CD248, CLEC3B, CMKLR2, CNN1, CNTN5, COL5A3, COL6A6, COX7A1, CRHBP, CTIF, DCN, DCTN1, ELN, EMILIN2, EPHA5, ERCC6, FAM43A, FAP,
FBLN2, FBLN5, FGF1, FGF9, FIBIN, FMOD, FOXC2, FOXS1, FZD4, GREM1, GRIK2, HECW2, HHIP, HSPB2, HSPB6, IL33, IRAG1, ISLR, ITGA11, KCNK2, KCNS2, KCTD16, KRT14, KRT34, LACC1,
LDB2, LIMS2, LMOD1, LOC100134259, LOC100505491, LOC100506343, LOC100506725, LOC100507165, LOC100507632, LOC729420, LRP1, LRRC17, LRRC2, LRRC32, LRRN3, LTBP2, MEDAG, MEX3B, MFAP3L, MFAP4, MGARP, MMP19, MN1, MRGPRF, MXRA8,
MYOCD, NALCN, NCKAP5, NFASC, NFATC4, NGF, NPR2, NRXN3, OLFM2, OLFML1, OPCML, OSR1, PALM, PAMR1, PAPPA, PDE1A, PDGFRA, PEAR1, PGBD3, PKD2, PKNOX2, PLAC9, PODN, POSTN, PRELP,
PRKG1, PRRT1, PRSS12, PTGS1, RGS4, RGS7BP, RHOJ, RMDN2, RUSC2, SCN9A, SCUBE3, SEMA5A, SERPINA9, SLC12A4, SLC24A3, SLIT3, SOD3, SPATA18, SSTR1, SULF1, SYNPO2, TCF21, TEK, THBS2, TMEM119,
TNS1, TP53I11, TRPC4, TSLP, TWIST2, UACA, VASN, WNT2, ZFPM2
